Organism: Homo sapiens
Source: Probes & Drugs

Targets (4):
- MAPK14 (mitogen-activated protein kinase 14): biochemical pActivity 6.7; cellular pActivity 6.43
- MAPK11 (mitogen-activated protein kinase 11): biochemical pActivity 6.7; cellular pActivity 6.43
- MAPK13 (mitogen-activated protein kinase 13): biochemical pActivity 6.7; cellular pActivity 6.43
- MAPK12 (mitogen-activated protein kinase 12): biochemical pActivity 6.7; cellular pActivity 6.43

Compound: (S)-p38 MAPK Inhibitor III
